Organism: Homo sapiens
Source: miEAA, miRPathDB GO Biological process mature

microRNAs (4):
hsa-miR-1-3p, hsa-miR-199a-5p, hsa-miR-133a-3p, hsa-miR-196b-5p

microRNA set: regulation of heart contraction
